Organism: Mus musculus
Source: RegNetwork

Targets (12):
- Baz2b (bromodomain adjacent to zinc finger domain, 2B)
- Dennd2b (DENN domain containing 2B)
- Eef1a1 (eukaryotic translation elongation factor 1 alpha 1)
- Gpr39 (G protein-coupled receptor 39)
- Hars1 (histidyl-tRNA synthetase 1)
- Hnrnpa2b1 (heterogeneous nuclear ribonucleoprotein A2/B1)
- Mepce (methylphosphate capping enzyme)
- Phf21a (PHD finger protein 21A)
- Sgms1 (sphingomyelin synthase 1)
- Tfap2a (transcription factor AP-2, alpha)
- Tnfsf13 (tumor necrosis factor (ligand) superfamily, member 13)
- Ypel2 (yippee like 2)

Regulator: mmu-miR-26b-3p
